Cell type: Hemogenic endothelial cell, Embryo
Species: Mus musculus
Database: CellMarker 2.0
Papers: Modeling human yolk sac hematopoiesis with pluripotent stem cells. The Journal of experimental medicine 2021 (PMID 34928315)
Tissue: Embryo
Condition: normal

Marker genes (4):
- Cdh5 (cadherin 5): review (PMID 34928315)
- Kdr (kinase insert domain protein receptor): review (PMID 34928315)
- Kit (Kit proto-oncogene receptor tyrosine kinase): review (PMID 34928315)
- Pecam1 (platelet/endothelial cell adhesion molecule 1): review (PMID 34928315)
